Organism: Homo sapiens
Source: miEAA, miRTarBase mature

microRNAs (1):
- hsa-miR-29c-3p

microRNA set: STK19
